# sensory organ morphogenesis (GO:0090596)

Organism: Caenorhabditis elegans
Source: WormEnrichr library GO Biological Process GeneRIF Predicted zscore
Set type: genes predicted for the term from their co-expression with genes already linked to it

Genes (200):
F13E9.11, nphp-1, zchc-1A, kin-29, F56D2.3, insc-1, mig-10, egl-46, snf-1, mps-2, lad-2, W03G11.4, jmjd-3.1, unc-115, fmil-1, che-2, B0198.3, agr-1, prmn-1, wrk-1, cdh-9, rig-5, F59F5.7, T14B1.1, dep-1,
nlr-1, F54E4.3, W06H8.6, F28E10.1, plx-2, lntl-1, zag-1, ajm-1, madd-2, unc-86, set-19, tctn-1, sup-37, ttbk-7, T20F5.4, inx-5, ttyh-1, ceh-22, swip-10, F26F12.3, lin-17, syd-2, F43B10.1, zfh-2, slo-1,
dyf-7, C11E4.6, nsy-4, syg-1, T19C4.1, tbx-2, cest-16, tag-278, syg-2, unc-83, chts-1, del-2, hlb-1, dgn-1, dex-1, shn-1, C03A3.1, ldb-1, F33G12.6, let-4, eri-12, twf-2, C35E7.4, ceh-6, C56G2.4,
ddr-2, K09F5.6, lim-7, cutl-26, gtnt-44, miz-1, dsh-1, rrc-1, sdpn-1, C44H9.7, R03H10.2, C29H12.6, ptp-1, blmp-1, K10D3.4, F14B4.1, magu-2, ptb-1, tsp-14, F11D5.1, inx-1, tsp-17, ifa-3, ptr-25, hbl-1,
cutl-28, jbts-14, peb-1, nhr-43, Y110A2AL.4, gid-2, daf-19, C02B10.3, lin-11, lpr-3, F52G3.1, F42C5.9, lpr-5, dma-1, ptp-3, F47G4.4, col-76, tbc-7, hum-4, atgp-1, arl-3, tmc-2, clc-6, ncam-1, asd-2,
uig-1, sym-2, scpl-3, rig-3, F57A8.1, rml-3, unc-24, efn-2, lron-1, pros-1, nep-16, gogo-1, gldi-9, bam-2, B0353.1, srf-2, lgc-27, cutl-3, apl-1, ltd-1, dmd-4, C26B9.3, alg-1, F10G8.8, ceh-31,
ceh-34, B0507.1, stn-2, inx-12, bbs-9, C08G9.2, rga-2, ikb-1, unc-6, ast-1, gei-13, exc-7, C05E11.3, sfrp-1, soc-2, chtb-1, T28D6.4, dyf-1, marc-4, nhr-91, K02E10.4, Y64G10A.7, mks-3, toca-1, sdn-1,
nab-1, egl-30, Y67D8C.9, F14B8.5, unc-53, C23H3.9, ftt-2, subs-4, twk-11, rhgf-2, igcm-1, B0393.5, ttx-1, lrch-1, syd-1, atf-2, zig-8, frm-3, ZK287.1, vab-3, bkip-1, sup-12, pqn-73, frm-2, syd-9
